ubiquitin-protein transferase activator activity
Danio rerio, Gene Ontology annotations

Binds to and increases the activity of a ubiquitin-protein transferase.

Identifier: GO:0097027
Parent terms: is a enzyme activator activity; is a ubiquitin-protein transferase regulator activity
Child terms with annotated genes: ubiquitin ligase activator activity (3)
Aspect: molecular function
Evidence codes: IEA electronic annotation

Genes annotated directly (2):
- fzr1b (fizzy and cell division cycle 20 related 1b): enables, IEA
- cdc20 (cell division cycle 20 homolog): enables, IEA

Further genes annotated to more specific terms (1):
- pex12 (peroxisomal biogenesis factor 12)
